Aspergillus fumigatus Af293: curated Gene Ontology annotations (part 4 of 4)
Source: UniProt-GOA
Evidence codes: EXP inferred from experiment; IC inferred by curator; IDA direct assay; IEP expression pattern; IGC genomic context; IGI genetic interaction; IMP mutant phenotype; IPI physical interaction; ISA sequence alignment; ISM sequence model; ISO sequence orthology; ISS sequence or structural similarity; NAS non-traceable author statement; RCA reviewed computational analysis; TAS traceable author statement

secondary metabolite biosynthetic process (biological process, GO:0044550)
- AFUA_3G12900 (MFS transporter): acts upstream of or within, IMP PMID:23360537
- tpcA (O-methyltransferase tpcA): acts upstream of or within, IGC PMID:26242966
- AFUA_7G00180 (NAD-dependent epimerase/dehydratase domain-containing protein): acts upstream of or within, IGC PMID:23649940; acts upstream of or within, IGC PMID:23368997; acts upstream of or within, ISM PMID:23368997
- tpcM (Methyltransferase tpcM): acts upstream of or within, IGC PMID:26242966
- tpcB (Atrochrysone carboxyl ACP thioesterase): acts upstream of or within, IGC PMID:26242966; acts upstream of or within, IMP PMID:26242966
- NRPS5: acts upstream of or within, IMP PMID:23360537
- NRPS14: acts upstream of or within, IMP PMID:17722120
- tpcH (Methyltransferase tpcH): acts upstream of or within, IGC PMID:26242966
- tpcC: acts upstream of or within, IGC PMID:26242966; acts upstream of or within, IMP PMID:26242966
- tpcJ (Oxidoreductase tpcJ): acts upstream of or within, IGC PMID:26242966
- tpcD (Trypacidin cluster transcriptional coactivator tpcD): acts upstream of or within, IGC PMID:26242966; acts upstream of or within, IMP PMID:26242966
- tpcE (Trypacidin cluster transcription factor): acts upstream of or within, IGC PMID:26242966; acts upstream of or within, IMP PMID:26242966
- NRPS4: acts upstream of or within, IMP PMID:22106303
- nscA: acts upstream of or within, IGC PMID:23368997; acts upstream of or within, IMP PMID:23649940
- nscD (Prenyltransferase nscD): acts upstream of or within, IGC PMID:23649940; acts upstream of or within, IGC PMID:23368997
- nscC (FAD-dependent monooxygenase nscC): acts upstream of or within, IGC PMID:23368997
- easN: acts upstream of or within, IDA PMID:19672909
- fmqC: acts upstream of or within, IDA PMID:20804163; acts upstream of or within, IGC PMID:20804163
- AFUA_3G12910 (O-methyltransferase GliM2): acts upstream of or within, IMP PMID:23360537
- NRPS2: acts upstream of or within, IMP PMID:19376908
- nscB (Lactamase-like protein nscB): acts upstream of or within, IGC PMID:23649940; acts upstream of or within, IGC PMID:23368997
- etpPT: acts upstream of or within, IDA PMID:23106077; acts upstream of or within, IDA PMID:18481055
- tpcL (Anthrone oxygenase tpcL): acts upstream of or within, IGC PMID:26242966
- AFUA_3G12950 (FAD-binding PCMH-type domain-containing protein): acts upstream of or within, IMP PMID:23360537
- tpcG (Questin reductase tpcG): acts upstream of or within, IGC PMID:26242966
- tpcK (Atrochrysone carboxylic acid decarboxylase tpcK): acts upstream of or within, IGC PMID:26242966
- sidA: acts upstream of or within, IMP PMID:16113265; acts upstream of or within, IMP PMID:22106303; acts upstream of or within, IMP PMID:19376908
- tpcI: acts upstream of or within, IGC PMID:26242966
- laeA: acts upstream of or within, IMP PMID:15075281
- AFUA_3G12890: acts upstream of or within, IMP PMID:23360537
- nscR: acts upstream of or within, IMP PMID:23649940; acts upstream of or within, IMP PMID:23368997

secretion by cell (biological process, GO:0032940)
- AFUA_6G04670: acts upstream of or within, IGI with AspGD:ASPL0000104926 PMID:21217201

sexual sporulation resulting in formation of a cellular spore (biological process, GO:0043935)
- AFUA_3G06170: acts upstream of or within, IGI with AspGD:ASPL0000076781 PMID:18245277

siderophore biosynthetic process (biological process, GO:0019290)
- NRPS2: acts upstream of or within, IMP PMID:19376908
- sidF: acts upstream of or within, IMP PMID:21622789
- sidA: involved in, TAS PMID:28720735; acts upstream of or within, IMP PMID:15504822; acts upstream of or within, IMP PMID:19376908

siderophore-iron import into cell (biological process, GO:0033214)
- estB: acts upstream of or within, IMP PMID:17586718
- NRPS2: acts upstream of or within, IMP PMID:17845073; acts upstream of or within, IMP PMID:19376908
- sidA: acts upstream of or within, IMP PMID:17845073; acts upstream of or within, IMP PMID:19376908

sister chromatid biorientation (biological process, GO:0031134)
- spc24 (Probable kinetochore protein spc24): involved in, ISS

sphingolipid biosynthetic process (biological process, GO:0030148)
- AFUA_3G09960: acts upstream of or within, ISS PMID:10102364
- ksrA: acts upstream of or within, IDA PMID:16431155; acts upstream of or within, ISA PMID:16431155; involved in, IDA PMID:16431155

spliceosomal snRNP assembly (biological process, GO:0000387)
- cwc2: involved in, ISS

spore germination (biological process, GO:0009847)
- AFUA_2G12200: acts upstream of or within, IGI with AspGD:ASPL0000103934 PMID:21210869; acts upstream of or within, IMP PMID:15322014
- crzA: acts upstream of or within, IMP PMID:18456861
- AFUA_1G01970: acts upstream of or within, IMP PMID:22970834
- AFUA_1G05210: acts upstream of or within, IMP PMID:19915845
- AFUA_5G08570: acts upstream of or within, IGI with AspGD:ASPL0000103934 PMID:21210869
- AFUA_2G13110 (Cytochrome c): acts upstream of or within, IMP PMID:22443190
- AFUA_1G15440: acts upstream of or within, IMP PMID:16531086
- NRPS8: acts upstream of or within, IMP PMID:21746855
- AFUA_4G10860: acts upstream of or within, IMP PMID:22970834
- veA: acts upstream of or within, IMP PMID:22970834

spore wall biogenesis (biological process, GO:0070590)
- mpg1: acts upstream of or within, IMP PMID:18757806

sporulation resulting in formation of a cellular spore (biological process, GO:0030435)
- AFUA_4G10860: acts upstream of or within, IMP PMID:22970834

sterol metabolic process (biological process, GO:0016125)
- srbA: acts upstream of or within, IMP PMID:18989462

sulfite transmembrane transport (biological process, GO:0000316)
- AFUA_7G01790 (MFS transporter): acts upstream of or within, IMP PMID:17322211

symbiont-mediated perturbation of host innate immune response (biological process, GO:0052167)
- mitF: acts upstream of or within, IMP PMID:19675222

symbiont-mediated perturbation of host phagocytosis (biological process, GO:0052067)
- laeA: acts upstream of or within, IMP PMID:16151250; acts upstream of or within, IMP PMID:19917717

symbiont-mediated suppression of host complement activation (biological process, GO:0042784)
- alp1: involved in, IDA PMID:20303595; involved in, IMP PMID:20498262; involved in, EXP PMID:20498262

symbiont-mediated suppression of host immune response (biological process, GO:0052562)
- gliM: involved in, TAS PMID:22094977
- gliF: involved in, TAS PMID:22094977
- gliJ: involved in, TAS PMID:22094977
- gliN: involved in, TAS PMID:22094977

symbiont-mediated suppression of host immunoglobulin-mediated immune response (biological process, GO:0141140)
- alp1: involved in, EXP PMID:20498262

symbiont-mediated suppression of host inflammatory response (biological process, GO:0052036)
- dvrA (C2H2 finger domain transcription factor dvrA): acts upstream of or within, IMP PMID:20675576

symbiont-mediated suppression of host neutrophil extracellular trap formation (biological process, GO:0141145)
- rodA (Class I hydrophobin 1): involved in, EXP PMID:20442864

tRNA thio-modification (biological process, GO:0034227)
- ncs2 (Cytoplasmic tRNA 2-thiolation protein 2): involved in, ISS

tRNA wobble base 5-methoxycarbonylmethyl-2-thiouridinylation (biological process, GO:0002926)
- cbr1: involved in, ISS
- dph3: involved in, ISS

tRNA wobble uridine modification (biological process, GO:0002098)
- ncs2: involved in, ISS

transcription initiation-coupled chromatin remodeling (biological process, GO:0045815)
- swr1: involved in, ISS

translesion synthesis (biological process, GO:0019985)
- rad5: involved in, ISS

transmembrane transport (biological process, GO:0055085)
- AFUA_2G15240: acts upstream of or within, IMP PMID:22023286
- AFUA_6G03140: acts upstream of or within, IMP PMID:22023286
- AFUA_7G00910: acts upstream of or within, IMP PMID:22023286

trehalose biosynthetic process (biological process, GO:0005992)
- tpsA: acts upstream of or within, IMP PMID:20439478
- tpsB: acts upstream of or within, IMP PMID:20439478
- AFUA_1G01970: acts upstream of or within, IMP PMID:22970834
- AFUA_4G10860: acts upstream of or within, IMP PMID:22970834
- wetA: acts upstream of or within, IMP PMID:20966095

ubiquitin-dependent protein catabolic process (biological process, GO:0006511)
- creB: involved in, ISS

unidimensional cell growth (biological process, GO:0009826)
- crzA: acts upstream of or within, IMP PMID:18456861

verruculogen biosynthetic process (biological process, GO:1902181)
- ftmG (Fumitremorgin C monooxygenase ftmG): involved in, IDA PMID:19226505
- ftmC (Tryprostatin B 6-hydroxylase ftmC): involved in, IDA PMID:19226505
- ftmA: involved in, IDA PMID:16755625
- ftmF: acts upstream of or within, IDA PMID:19763315; acts upstream of or within, IMP PMID:21404415
- ftmE (Fumitremorgin C synthase ftmE): involved in, IDA PMID:19226505
- ftmB (Tryprostatin B synthase ftmB): involved in, IDA PMID:16000710
- ftmH: involved in, IDA PMID:18683158
- ftmD: acts upstream of or within, IMP PMID:23649274; involved in, IDA PMID:23649274

xylan catabolic process (biological process, GO:0045493)
- xlnR: involved in, ISS
- xlnB: involved in, ISS
- xlnC: involved in, ISS
- xlnA: involved in, IDA PMID:19577187

zinc ion transmembrane transport (biological process, GO:0071577)
- AFUA_1G01550: acts upstream of or within, IGI with SGD:S000003224 PMID:15879518
- AFUA_2G03860: acts upstream of or within, IGI with SGD:S000003224 PMID:15879518

zinc ion transport (biological process, GO:0006829)
- AFUA_4G09560 (ZIP Zinc transporter): acts upstream of or within, IMP PMID:24245710
- AFUA_2G03860: acts upstream of or within, IMP PMID:19460452

zymogen activation (biological process, GO:0031638)
- AFUA_3G02970: acts upstream of or within, IDA PMID:21349972

1,3-beta-D-glucan synthase complex (cellular component, GO:0000148)
- rho1: part of, IDA PMID:11244067

2-(3-amino-3-carboxypropyl)histidine synthase complex (cellular component, GO:0120513)
- dph2: part of, ISS
- dph1: part of, ISS

Golgi apparatus (cellular component, GO:0005794)
- mnt1: located in, IDA PMID:18708564

Golgi membrane (cellular component, GO:0000139)
- mnt1: located in, EXP PMID:18708564
- yop1 (Protein yop1): located in, ISS
- atg9 (Autophagy-related protein 9): located in, ISS

Ndc80 complex (cellular component, GO:0031262)
- ndc80: part of, ISS
- spc24: part of, ISS
- nuf2: part of, ISS

Prp19 complex (cellular component, GO:0000974)
- cwc2: part of, ISS

Set1C/COMPASS complex (cellular component, GO:0048188)
- set1: part of, ISS

Woronin body (cellular component, GO:0140266)
- wscA (Woronin body membrane protein wscA): located in, ISS PMID:23869404
- hexA: located in, IDA PMID:23332467

autophagosome (cellular component, GO:0005776)
- atg1: located in, IDA PMID:17921348

cell septum (cellular component, GO:0030428)
- AFUA_3G07050 (WSC domain-containing protein): located in, IDA PMID:22220813
- AFUA_2G01590: located in, IDA PMID:22289033
- AFUA_1G08850 (Septin-type G domain-containing protein): located in, IDA PMID:21219860
- AFUA_5G11230: located in, IDA PMID:22562470
- AFUA_3G10960: located in, IDA PMID:22220813
- hsp90 (Heat shock protein 90): located in, IDA PMID:22822234
- AFUA_3G07015 (Septin-type G domain-containing protein): located in, IDA PMID:21219860
- chsE: located in, ISS
- wscA: located in, ISS
- lah: located in, EXP PMID:23869404
- hexA: located in, EXP PMID:23332467
- alcS (Protein alcS): located in, ISS

cell surface (cellular component, GO:0009986)
- AFUA_3G07050: located in, IDA PMID:22220813
- AFUA_4G12350 (Myosin heavy chain): located in, IDA PMID:18983426
- AFUA_3G10960: located in, IDA PMID:22220813
- catB: located in, IDA PMID:18983426
- abr1: located in, EXP PMID:24123270; located in, EXP PMID:26972005
- AFUA_6G04740 (Actin, gamma): located in, IDA PMID:18983426
- abr2: located in, EXP PMID:26972005

cell tip (cellular component, GO:0051286)
- mirB (MFS siderochrome iron transporter B): located in, EXP PMID:22903978
- chsE: located in, ISS

chromosome (cellular component, GO:0005694)
- esa1: located in, ISS
- pob3 (FACT complex subunit pob3): located in, ISS
- spt6 (Transcription elongation factor spt6): located in, ISS
- rad5: located in, ISS

cis-Golgi network membrane (cellular component, GO:0033106)
- svf1: located in, ISS

cytoplasm (cellular component, GO:0005737)
- AFUA_4G06530: located in, IDA PMID:24009505
- cdc123: located in, ISS
- sod1: located in, ISS
- AFUA_6G12180 (Cell surface protein): located in, IDA PMID:21490150
- AFUA_6G14240 (Calcium-binding protein NCS-1): located in, IDA PMID:18830711
- iml2 (Inclusion body clearance protein iml2): located in, ISS
- sfh5 (Phosphatidylinositol transfer protein sfh5): located in, ISS
- mpkC: located in, EXP PMID:26878695; located in, EXP PMID:27538790
- crzA: located in, IDA PMID:18298443
- pacC: located in, ISS
- svf1: located in, ISS
- bud32: located in, ISS
- hulA: located in, ISS
- sgt12 (Heat-shock protein cognate (HSC) co-chaperone sgt12): located in, ISS
- ptcB: located in, ISS
- estB: located in, IDA PMID:17586718
- dph2: located in, ISS
- fmqC: located in, IDA PMID:24612080
- AFUA_6G02780: located in, ISS
- sakA: located in, EXP PMID:26878695; located in, EXP PMID:27538790
- get4: located in, ISS
- hmgX: located in, IDA PMID:22046314
- tmtA: located in, EXP PMID:28179499
- yap1: located in, EXP PMID:17921349
- pno1 (Pre-rRNA-processing protein pno1): located in, ISS
- cipC (Virulence factor cipC): located in, IDA PMID:19486301
- bcp1 (Protein bcp1): located in, ISS
- pgmA: located in, ISS
- dph1: located in, ISS
- yae1: located in, ISS
- fmqB: located in, EXP PMID:24612080
- AFUA_4G13170: located in, IDA PMID:25892048
- rmt2 (Protein arginine N-methyltransferase 2): located in, ISS
- atg13 (Autophagy-related protein 13): located in, ISS
- hexA: located in, EXP PMID:23332467
- dus3: located in, ISS
- sebA: located in, EXP PMID:22345349
- AFUA_2G07520: located in, ISS
- trm10: located in, ISS
- atg26: located in, ISS
- veA: located in, IDA PMID:23087369; located in, ISS
- AFUA_4G00860 (Cell surface protein): located in, IDA PMID:21490150
- sska (Response regulator sskA): located in, ISS
- atg1: located in, IDA PMID:17921348; located in, ISS

cytoplasmic vesicle (cellular component, GO:0031410)
- fmqA: located in, IDA PMID:24612080

cytoplasmic vesicle membrane (cellular component, GO:0030659)
- mirB: located in, EXP PMID:22903978
- fmqE: located in, EXP PMID:24612080
- atg9: located in, ISS

cytosol (cellular component, GO:0005829)
- ncs2: located in, ISS
- fpr1A (FK506-binding protein 1A): located in, IDA PMID:26366742
- AFUA_1G15400: located in, ISO PMID:16978390
- hsp90: located in, IDA PMID:22822234
- sebA: located in, IDA PMID:22345349
- AFUA_3G10940: located in, ISO PMID:16978390

endoplasmic reticulum (cellular component, GO:0005783)
- AFUA_2G01590: located in, IDA PMID:22289033
- AFUA_1G16510: located in, IDA PMID:26908577
- AFUA_3G10490: located in, IDA PMID:26908577

endoplasmic reticulum membrane (cellular component, GO:0005789)
- erg4B (Delta(24(24(1)))-sterol reductase erg4B): located in, EXP PMID:27986720
- erg7A: located in, ISS
- sfh5: located in, ISS
- erf2: located in, ISS
- alg10: located in, ISS
- erg24A (Delta(14)-sterol reductase erg24A): located in, EXP PMID:33475797
- svf1: located in, ISS
- atg2 (Autophagy-related protein 2): located in, ISS
- sec11: located in, ISS
- srbA: located in, IMP PMID:23104569
- spfA: located in, EXP PMID:34663092
- erg4A (Delta(24(24(1)))-sterol reductase erg4A): located in, EXP PMID:27986720
- alg14 (UDP-N-acetylglucosamine transferase subunit alg14): located in, ISS
- erg24B (Delta(14)-sterol reductase erg24B): located in, EXP PMID:33475797
- erg9: located in, ISS
- erg27 (3-keto-steroid reductase erg27): located in, ISS
- erg7B: located in, ISS
- erg26 (Sterol-4-alpha-carboxylate 3-dehydrogenase erg26, decarboxylating): located in, ISS
- yop1: located in, ISS
- erg1: located in, ISS
- ksrA: located in, ISS
- atg9: located in, ISS
- srcA (Endoplasmic reticulum calcium ATPase srcA): located in, EXP PMID:32487759
- alg3: located in, ISS

endosome (cellular component, GO:0005768)
- ayg1: located in, EXP PMID:26972005
- arp2: located in, EXP PMID:26972005
- alb1: located in, EXP PMID:26972005
- arp1: located in, EXP PMID:26972005

endosome membrane (cellular component, GO:0010008)
- snx4 (Sorting nexin-4): located in, ISS

extracellular region (cellular component, GO:0005576)
- mep (Extracellular metalloproteinase mep): located in, EXP PMID:24100314; located in, EXP PMID:8188335
- AFUA_2G09380: located in, ISS
- rodF (Class III hydrophobin F): located in, ISS
- galA: located in, ISS
- rodA: located in, EXP PMID:7927699; located in, EXP PMID:21178439; located in, EXP PMID:19713928
- AFUA_3G14940: located in, IDA PMID:18566136
- ldpA (Secreted LysM effector ldpA): located in, EXP PMID:30833675
- xlnB: located in, ISS
- cwhA: located in, IDA PMID:40615579
- fmqD: located in, EXP PMID:24612080
- AFUA_3G02970: located in, IDA PMID:21349972
- pepA: located in, IDA PMID:21349972; located in, EXP PMID:7558282
- pgaX: located in, ISS
- nadA: located in, EXP PMID:33712585
- abfB: located in, ISS
- xlnC: located in, ISS
- rodC (Class I hydrophobin C): located in, EXP PMID:29371496
- plyA: located in, ISS
- rodG (Class III hydrophobin G): located in, ISS
- pgaA: located in, ISS
- AFUA_4G03210: located in, ISS
- alp1: located in, IDA PMID:20498262; located in, IDA PMID:10677362
- ldpB (Secreted LysM effector ldpB): located in, EXP PMID:30833675
- AFUA_4G02770 (Manganese lipoxygenase): located in, ISS
- AA11B (AA11 family lytic polysaccharide monooxygenase B): located in, EXP PMID:34044872
- rodB (Class I hydrophobin B): located in, EXP PMID:29371496
- pgxC: located in, ISS
- abr1: located in, EXP PMID:26972005
- pgxB: located in, ISS
- pgaB: located in, ISS
- ecm14: located in, ISS
- AFUA_4G14120: located in, ISS
- AFUA_1G17220: located in, ISS

fungal-type cell wall (cellular component, GO:0009277)
- crh5: located in, IDA PMID:11545413
- gel1: located in, IDA PMID:11545413; located in, IDA PMID:23584992
- crh2 (Crh-like protein 2): located in, IDA PMID:11545413
- AFUA_3G00910 (alpha-1,3-glucan synthase): located in, IDA PMID:15746357
- hsp90: located in, IDA PMID:22822234
- ecm33 (Protein ecm33): located in, IDA PMID:11545413; located in, IDA PMID:23584992
- AFUA_3G08990: located in, IDA PMID:17557878
- AFUA_6G02800 (Uncharacterized protein AFUA_6G02800): located in, IDA PMID:11545413
- cfmA (GPI-anchored hemophore cfmA): located in, IDA PMID:11545413

fungal-type vacuole (cellular component, GO:0000324)
- AFUA_7G04520: located in, IDA PMID:22306917
- AFUA_7G04800 (G-protein coupled receptors family 1 profile domain-containing protein): located in, IDA PMID:20418440

fungal-type vacuole membrane (cellular component, GO:0000329)
- AFUA_4G12530: located in, IDA PMID:23151814

glyoxysome (cellular component, GO:0009514)
- icl1: located in, ISS

hyphal cell wall (cellular component, GO:0030446)
- AFUA_3G08990: located in, IDA PMID:20656913

hyphal tip (cellular component, GO:0001411)
- AFUA_3G06690 (GTP-binding protein RHO3): located in, IDA PMID:20398212
- AFUA_6G12400 (1,3-beta-glucan synthase): located in, IMP PMID:11244067
- rho1: located in, IDA PMID:20398212
- AFUA_4G04810: located in, IDA PMID:23785510

inositol phosphoceramide synthase complex (cellular component, GO:0070916)
- AFUA_3G09960: part of, ISS PMID:10102364

lipid droplet (cellular component, GO:0005811)
- erg7A: located in, ISS
- erg27: located in, ISS
- erg7B: located in, ISS

membrane (cellular component, GO:0016020)
- AFUA_4G02970: located in, IDA PMID:23996062

mitochondrial inner membrane (cellular component, GO:0005743)
- mrs2: located in, ISS
- atm1 (Iron-sulfur clusters transporter atm1, mitochondrial): located in, ISS

mitochondrial intermembrane space (cellular component, GO:0005758)
- cym1: located in, ISS
- ccp1: located in, ISS

mitochondrial matrix (cellular component, GO:0005759)
- caf17 (Iron-sulfur cluster assembly factor IBA57 homolog, mitochondrial): located in, ISS
- cpa1: located in, ISS
- AFUA_2G05090 (Succinate dehydrogenase assembly factor 3, mitochondrial): located in, ISS
- sodB: located in, ISS
- cym1: located in, ISS
- ccp1: located in, ISS

mitochondrial outer membrane (cellular component, GO:0005741)
- cbr1: located in, ISS
- gem1 (Mitochondrial Rho GTPase 1): located in, ISS

mitochondrion (cellular component, GO:0005739)
- ilvC: located in, ISS
- erg10A: located in, EXP PMID:32005728
- pptB: located in, IDA PMID:21195204
- erg6 (Sterol 24-C-methyltransferase erg6): located in, ISS

molybdopterin synthase complex (cellular component, GO:1990140)
- cnxH: part of, ISS

nuclear envelope (cellular component, GO:0005635)
- srbA: located in, IMP PMID:23104569

nuclear membrane (cellular component, GO:0031965)
- alg14: located in, ISS

nucleolus (cellular component, GO:0005730)
- AFUA_1G14220 (rRNA 2'-O-methyltransferase fibrillarin): located in, IDA PMID:16314125

nucleus (cellular component, GO:0005634)
- AFUA_4G06530: located in, IDA PMID:24009505
- lig4: located in, ISS
- ptaB (Transcriptional activator ptaB): located in, ISS
- cyp8: located in, ISS
- rglT (Transcription factor rglT): located in, EXP PMID:32667960
- iml2: located in, ISS
- esa1: located in, ISS
- trm61 (tRNA (adenine(58)-N(1))-methyltransferase catalytic subunit trm61): located in, ISS
- mpkC: located in, EXP PMID:27538790; located in, EXP PMID:26878695
- crzA: located in, IDA PMID:18298443
- hom2: located in, ISS
- AFUA_2G13260: located in, IDA PMID:23185496
- trm6 (tRNA (adenine(58)-N(1))-methyltransferase non-catalytic subunit trm6): located in, ISS
- brlA (C2H2 type master regulator of conidiophore development brlA): located in, ISS
- fpr1A: located in, IDA PMID:26366742
- pacC: located in, ISS
- svf1: located in, ISS
- skn7 (Transcription factor skn7): located in, ISS
- bud32: located in, ISS
- spc24: located in, ISS
- chl1: located in, ISS
- ptcB: located in, ISS
- AFUA_6G02690: located in, IDA PMID:24728192
- pob3: located in, ISS
- abaA: located in, ISS
- AFUA_6G02780: located in, ISS
- srbA: located in, EXP PMID:23104569
- sakA: located in, EXP PMID:27538790; located in, EXP PMID:26878695
- yap1: located in, IDA PMID:17921349
- bcp1: located in, ISS
- yae1: located in, ISS
- rad18: located in, ISS
- rmt2: located in, ISS
- hrmA (Hypoxia responsive morphology factor A): located in, EXP PMID:31548684
- spt6: located in, ISS
- dus3: located in, ISS
- hmgR (Transcription factor hmgR): located in, EXP PMID:22046314
- rad5: located in, ISS
- rai1: located in, ISS
- nctA (NCT transcriptional regulatory complex subunit A): located in, EXP PMID:31969561
- ipi1 (Pre-rRNA-processing protein ipi1): located in, ISS
- sebA: located in, IDA PMID:22345349
- mph1: located in, ISS
- ncaA (Transcription factor ncaA): located in, EXP PMID:36374043
- AFUA_2G07520: located in, ISS
- trm10: located in, ISS
- veA: located in, IDA PMID:23087369; located in, ISS
- laeA: located in, ISA PMID:15075281; located in, ISS
- fpr4: located in, ISS

peroxisomal matrix (cellular component, GO:0005782)
- catA (Catalase A): located in, ISS

peroxisomal membrane (cellular component, GO:0005778)
- AFUA_8G05160: located in, ISO PMID:16978390
- AFUA_2G08410: located in, ISO PMID:16978390
- AFUA_5G06300: located in, ISO PMID:16978390
- AFUA_6G07740: located in, ISO PMID:16978390
- wscA: located in, ISS
- AFUA_1G03560: located in, ISO PMID:16978390
- AFUA_3G10190: located in, ISO PMID:16978390
- AFUA_2G16730: located in, ISO PMID:16978390

peroxisome (cellular component, GO:0005777)
- AFUA_6G12180: located in, IDA PMID:21490150
- AFUA_1G15400: located in, ISO PMID:16978390
- AFUA_2G01130: located in, ISO PMID:16978390
- AFUA_3G08000: located in, ISO PMID:16978390
- AFUA_8G05240: located in, ISO PMID:16978390
- AFUA_2G10150: located in, ISO PMID:16978390
- sidF: located in, IDA PMID:23617799
- sidI: located in, IDA PMID:23617799
- AFUA_4G00860: located in, IDA PMID:21490150
- sidH: located in, IDA PMID:23617799

phagophore assembly site (cellular component, GO:0000407)
- atg13: located in, ISS

phagophore assembly site membrane (cellular component, GO:0034045)
- atg2: located in, ISS
- snx4: located in, ISS
- atg9: located in, ISS
- atg26: located in, ISS
- atg16 (Autophagy protein 16): located in, ISS
- atg1: located in, ISS

plasma membrane (cellular component, GO:0005886)
- fetC: located in, ISS
- sit2 (Siderochrome iron transporter 2): located in, EXP PMID:26929401
- abcA: located in, IDA PMID:24123268
- AFUA_5G11230: located in, IDA PMID:22562470
- gel1: located in, IDA PMID:23584992
- freB: located in, ISS
- rhbA: located in, ISS
- mirB: located in, EXP PMID:22903978
- cfmB (GPI-anchored hemophore cfmB): located in, ISS
- ecm33: located in, IDA PMID:23584992
- AFUA_5G08550: located in, IDA PMID:23264643
- cfmC (GPI-anchored hemophore cfmC): located in, ISS
- abcC: located in, IDA PMID:24123268
- AFUA_6G12410: located in, IDA PMID:24429506
- sit1 (Siderophore iron transporter 1): located in, EXP PMID:26929401
- cfmA: located in, EXP PMID:11545413

porous cell septum (cellular component, GO:0000934)
- lah: located in, IDA PMID:23869404
- hexA: located in, IDA PMID:23869404

spore wall (cellular component, GO:0031160)
- rodA: located in, EXP PMID:21178439; located in, EXP PMID:7927700; located in, EXP PMID:7927699
- rodC: located in, EXP PMID:29371496
- rodB: located in, EXP PMID:29371496

vacuolar membrane (cellular component, GO:0005774)
- AFUA_1G05960 (Vacuolar membrane protease): located in, ISS
- atg8 (Autophagy-related protein 8): located in, ISS

vacuole (cellular component, GO:0005773)
- ecm14: located in, ISS
